Organism: Mus musculus
Source: DoRothEA, low-confidence levels D and E
Confidence scale: A (highest, curated) to E (lowest, predicted from motifs or co-expression)

Confidence E, positive mode of regulation (298):
Cdc73, Socs5, Bag2, Slc9b1, Ipo11, Atp11c, 3110001I22Rik, Trim69, Strn3, Nudcd1, Map9, Arhgef2, Aebp2, Zeb2, Armcx3, Apol11a, Serpinb9g, Mid1, P4ha1, Hnrnpa3, Uggt2, Fgf7, Tfg, Fyttd1, Etfb,
Tmem200a, Csnk1g3, Zfp286, Prex2, Dzip1, Arsj, Fgf2, Adgrb3, Prkd3, Eeig2, Ikbip, Arl13b, Chic1, Nfkb1, Stk3, Wwtr1, Pcdhb9, Armcx2, Ednra, Fchsd2, Pcdhb7, Fmnl2, Pcdhb17, Poglut2, Klhl5,
Cpe, Cnrip1, Sh3rf1, Prps2, Jam3, Casd1, Fez2, Lrp12, Rhoj, Gnb5, Slc9b2, Taf1b, Rimklb, Rab8b, Fbxl2, Nrp1, Spred1, Cntnap1, Gucy1a1, Pibf1, Gucy1b1, Zfp280d, Flt3l, Ecd, Rbms3,
Abi2, Ppp1r12a, Afap1, Psip1, Ift81, Rbm27, Pcdhga2, Nab1, Dram1, Rab28, Fkbp7, Ap1s2, Smarca1, Chm, Fermt2, Smim13, Pitpnb, Rpe, Nap1l2, Mosmo, Pphln1, Brms1l, Spin4, Cpne8, Steap2,
Zfp512, Phf2, Cep85l, Fsd1l, Tpm4, Ttbk2, Qki, Tex10, Ubr1, Sbspon, Kcnt2, Plscr4, Gyg1, Poglut3, Eif1b, Cyp7b1, Ifi208, Ro60, Pds5b, Pygo1, Ttll7, Syt11, Plscr1l1, Pabpc5, Cep170,
Astn2, Apol9a, Golm2, Stxbp1, Pcdhb15, Hspa12a, Lca5, Mybl1, Stxbp4, Rngtt, Sec24d, Camsap2, Stard3nl, Adam22, Snrnp27, Ahr, Cwc22, Micu3, Extl2, Zdhhc17, Ppp3cb, Csrnp2, Dact3, Rnf24, Sh3bgrl,
Slc35f2, Slc16a2, Zfp143, Fas, Plscr1, Cdk14, Pcdhga12, Tst, Pde3a, Mmp16, Rbpms, Rps6ka6, Cibar1, Cd274, Epc2, Stx6, Mtrr, Wipf1, Adamts3, Cacna1c, Man1a, Cdh11, Sp110, Rhoq, Lhfpl2,
Ifi213, Rerg, Apol11b, Lrrc49, Pcnp, Glis3, Slc16a4, Epb41l2, Cntln, Rnf180, Clasp2, Serpinb9, Itgb3, Apol10a, Riok1, Vps37a, Vps13c, Bicd1, Apol10b, Srsf3, Negr1, Tceal7, Mpdz, Mbnl2, Dnm1l,
Serpinb9d, Dact1, Prdm5, Etfbl, Gpr63, Slc25a32, Serpinb9b, Shc4, Zdhhc15, Kif7, Tbx18, Ago3, Csgalnact2, Antxr1, Pcdhb22, Trp53bp1, Twsg1, Clic4, Sec22b, Adar, Dnal1, Serpinb9c, Bicc1, Arih1, Atf2,
Gdf11, Dennd5a, Cnn3, Nmi, Klf12, Afg2a, Il33, Vcan, Slc22a17, Lix1l, Rap1b, Ric8b, Slc35f1, Bmpr2, Dtwd1, Inpp4a, Cep112, Trps1, Armc9, Nova1, Gnb4, Sgce, Terf1, Sgtb, Serpinb9e,
Gca, Hycc1, Bbs7, Med21, Serpinb9f, Cand1, Scmh1, Fer, Rassf8, Pigs, Lrrc4c, Taf1a, Wwc2, Naa15, Dlc1, Ddx10, Plscr2, Pcdhb19, Zmym4, Plcb1, Msh6, Plod2, Cgas, Ferry3, Phlpp2,
Tshz3, Mef2c, Serpinb9h, Znhit6, Senp5, Pcdhb5, Apol9b, Cntn4, Rps6kc1, Tlcd5, Rbms1, Gpm6b, Pgm2l1, Mtmr2, Sulf1, Mtrex, Gls, Ifi214, Chsy3, Lrch2, Miso1, Zfhx2, Fndc3b

Transcription factor: Hdx (highly divergent homeobox)
